HS343T
Homo sapiens, Harmonizome dataset CCLE Cell Line Gene Expression Profiles

Set type: cell line
Association: gene-cell line associations by differential expression of gene across cell lines
Measurement: gene expression by microarray

High expression (203):
HAS2 KCNK2 SH2D4A BMPER TIMP3 YIPF5 P4HA3 CCIN CPXM2 SLC8A1 GREM1 TWIST2 FGF2 EPG5 TMEM47 CLMP KCNQ5 LOX ATP2B4 MXRA8 ISLR MYH2 KRTAP4-12 TMEM200A CKAP4
CAVIN1 SGCD ADAM12 RCN3 HOXC8 XYLT1 PRRX1 FGL2 THY1 GRAMD2B CDH11 ARHGAP20 LACC1 ARSB SFRP4 PLD5 LTBP1 PSG5 CEMIP RECK FBLN5 PDE7B SGCG GREM2 ANTXR2
SULF1 COL15A1 PDGFRA CCDC89 IBSP CORO1C SLC4A4 MYADM FGF7 RAB23 PHETA2 DDAH1 TAF13 FGF5 SGTB SGCB COL1A2 THBS1 NAGK CLIC4 DOK5 LTBP2 ADAMTSL1 PPP1R12A SEPTIN11
PTGIS FBN1 VASN SYNC DSEL KIAA1549L ZFPM2 OSR1 SEC23A RNH1 COL6A2 FN1 APPL2 PPP1R3C DACT1 DDR2 TWSG1 ADAMTS1 FZD7 SPON2 LHFPL2 CALU IKBIP METRNL FAP
BDKRB1 ABCC9 SH3PXD2A DCTN1 SPTBN1 SLIT2 MIR31HG CERCAM MARCKS TSLIG3A MN1 BACE1 ZEB1 MFAP5 GOLGA3 MASP1 NEK7 KCNJ8 FNDC1 C11orf87 COPZ2 MEDAG PDCD1LG2 COL12A1 OLFML3
SMIM43 CREB3L1 SSR3 COL3A1 DAB2 HTR1F FBN2 CDH6 KCNC4 WNT2 DCLK2 MAP1A WNK4 YWHAH EPHA5 TK2 SLIT2-IT1 EMILIN1 TMEM204 TNS1 ITGBL1 C11orf24 CCDC85A HEG1 TNFRSF11B
TIMP1 WDFY1 CARNMT1 CCDC80 ANXA5 KDELR3 MRGPRF PRKG1 CLDN11 MYH1 MMP3 SYNPO2 EDA2R SERPINH1 FRMD6 SPHK1 FIBIN CTSK FST SSTR1 NPTN GAS6 COL1A1 MMP2 CHRM2
ITGA5 VCL PODN IL1R1 ESM1 PKD2 PARVA SLC38A2 KCTD10 MSRB3 ASPN LRP1 GLRX PLPP3 NEFM CRLF1 EHD2 HERC4 TPM2 AK5 GLB1L HS3ST3A1 RGMB PHACTR2 WSB2
VAT1 MOXD1 EN1

Low expression (307):
KCNT1, NOXRED1, TET3, PLD4, DGKB, COA5, TMEM86B, ZNF687, ELAVL3, GPHA2, GTPBP3, MATN1, PCDHA10, BCL2L10, FFAR1, PEG3-AS1, SNAI3, ATP1A1-AS1, POU2F1, STAMBP, ANKZF1, SWSAP1, LOC728084, ZSCAN2, SPATC1,
FGFR4, MAPK4, HES2, FRMD7, PSD, LOC401317, GPR17, GPC2, MAPKAPK5-AS1, CLASRP, ANKUB1, CCDC33, SPDYE1, CFAP47, ITLN1, FBXO40, IRX4, PTGDR2, SLC6A18, SLA, MAP3K10, LINC01565, SURF1, FAM227B, ZNF653,
SHANK1, TMEM186, NOP53, MAP3K19, RNF44, LINC02210, IPMK, LOC100505666, NTSR2, KRT19P2, TPPP2, MPLKIP, WNT1, EYS, FER1L4, KCNK4, LINC00488, SHF, ITGA2B, NFKBIE, DBH-AS1, NKD2, SLC22A6, FLJ16779, OR2L2,
LOC100506571, UBXN10, PI3, ABCB9, ARTN, VN1R5, MB, GPR183, ASPDH, SRL, UBXN1, LOC100630918, CRYGN, MUC20, DEFB132, CALR3, LOC283335, IDH1-AS1, SHANK2-AS3, C4BPB, NRG4, SFTA3, LAMC3, DCAF4L2, UNC80,
LRRC56, MYLIP, GUSB, TMEM79, KBTBD3, SYTL5, PGLYRP1, BCO2, IGF2-AS, FCSK, NEU4, ANKDD1A, SPTLC3, TP53AIP1, C11orf71, SH2B2, LENG9, KIFC2, MIF4GD, KLHL10, AGR3, TULP1, TMEM221, DTHD1, SNTG1,
TM7SF2, FAM162A, LOC152225, TLX3, BATF2, VSX1, SPATA6L, MARCHF9, GRIA2, ZNF740, POU6F2, PRDM16, ASMT, SLC5A11, TUSC7, LOC400940, CIMIP6, CELA2B, SLC26A9, CDH24, DEFB1, FUT1, WSCD1, CAV3, LOC285593,
TTLL6, SPINK4, NHEG1, LPAR4, ZNF692, SCN10A, TEX101, TMEM86A, IFNA2, LOC644656, TCL6, CFAP418, SLCO4C1, RXRG, SLFNL1, PCDHA2, ZNF335, WDR90, KHDC4, CPAMD8, C12orf76, PDCL2, GABRR3, DNAH9, LRRC7,
PACSIN3, ANAPC16, WFDC8, DPY19L1P1, LOC100129098, GPM6A, MMAB, PGBDF, SPEF1, MAG, MS4A15, PHF21B, SPAG11B, ATP5PO, BCL2L11, SLCO4A1, HAPLN2, ENTHD1, CHKA, SDR9C7, PPARGC1A, ARHGAP4, LOC283731, COX7C, OR4D1,
TRAV26-2, B4GALNT2, GOLGA7B, PRRG2, EPHA6, IAPP, OR11A1, KISS1, KIAA1210, DUS4L, CD38, FAM185A, DUSP15, REM1, BKGD, FOXO4, SCTR, POLR2H, NDUFB4, SCRT1, CPN1, TMEM176B, SYNGR2, APOL4, LINGO1,
SPEN-AS1, MRM1, ELMO3, PHF10, OR4N4, AFF2, HEXA-AS1, ADAMTS19, TNNC1, RPS16, UNK, VSIG2, KSR1, PPP1R16A, CYP46A1, SPACA3, LY9, SULT2B1, SFTPD, COX6C, MYL10, GRIN3B, CTLA4, ABCA17P, RPL13AP17,
SLC46A2, ATP2A1, LOC100507316, GKN1, TMEM190, SOX1, PCSK6, SMIM2-AS1, C1QTNF4, CYRIB, TASP1, STRBP, GJD2, LOC100652824, FBXW4P1, PKHD1L1, KRT36, LMNTD2, SLC6A20, RPL37A, ZFP62, WNT6, SERGEF, RPL30, NKD1,
PCBP3, AGER, GRM5, LOC100505932, TRAJ28, GPR15, FAM241B, TRAV24, STMN3, PLA2G3, ALDH3A1, E2F5, METTL5, KCNK12, DAND5, GIMAP4, ZG16, SAXO4, KCNA5, A2ML1, USP2, DHRS11, GLOD5, ZNF33A, FZD5,
CP, MATCAP2, CD40LG, RETN, ZNF696, LOC692247, HESX1
